# Selective IgA deficiency

Organism: Homo sapiens
Source: Enrichr library Rare Diseases AutoRIF ARCHS4 Predictions
Set type: genes associated with a disease
Resource: https://amp.pharm.mssm.edu/geneshot/

Genes (200):
ADA2, ADAM8, ADCY7, ADGRE2, ADGRE5, AKNA, ALOX5, AOAH, AP5B1, APBB1IP, APOBR, APOL6, ARAP1, ARHGAP25, ARHGAP27, ARHGAP30, ARHGAP4, ARHGAP45, ARHGAP9, ARHGEF1, ARRB2, BCL3, C5AR1, CCDC88B, CCR1,
CD37, CD4, CD48, CD53, CDC42SE1, CORO1A, CORO7, CSF2RB, CSK, CTSH, CTSS, CYBA, CYBC1, CYTH1, CYTH4, DENND1C, DOCK2, DOCK8, DOK3, DPEP2, EFHD2, EHBP1L1, EHD1, ELF4, EVI2B,
FCGR2B, FCGRT, FERMT3, FGD2, FGD3, FGR, FMNL1, FNBP1, GBP2, GMIP, GPSM3, GRK2, GRK6, HCK, HCLS1, HLA-A, HLA-B, HLA-C, HLA-DMB, HLA-DPB1, HLA-DQB1, HLA-DRB1, HLA-E, IKZF1, IL10RA,
IL16, IL17RA, IL4R, IL6R, IRF1, IRF5, IRF9, ITGAX, JAK3, KLF13, LAPTM5, LCP1, LCP2, LGALS9, LILRB1, LILRB2, LILRB3, LITAF, LRCH4, LRRC25, LSP1, LYN, MAN2B1, MAP4K1, MGAT1,
MOB3A, MPEG1, MX2, MYD88, MYO1F, MYO1G, MYO9B, NADK, NBEAL2, NCF1, NCF1B, NCF1C, NCF2, NCF4, NCKAP1L, NFAM1, NFKB1, NFKB2, NFKBIE, NINJ1, NLRC5, NOD2, NRROS, OAS1, OAS2,
OGFR, OSCAR, PARP10, PARP12, PARP14, PARVG, PIK3AP1, PIK3CD, PIK3R5, PILRA, PLCB2, PLEKHO2, PPM1M, PPP1R18, PRKCD, PRMT2IP, PSD4, PSTPIP1, PTAFR, PTK2B, PTPN6, RAC2, RAPGEF1, RASAL3, RASSF5,
RELB, RHOG, RIN3, RNF19B, RPS6KA1, RUNX3, SASH3, SBNO2, SECTM1, SELPLG, SH3BP1, SIGLEC9, SIPA1, SLC15A3, SMAP2, SPI1, STAT5A, STAT6, STX11, STXBP2, SUN2, SYK, TAP1, TBXAS1, TCIRG1,
TEP1, TFEB, TGFB1, THEMIS2, TLR2, TLR8, TMC6, TMC8, TNFRSF14, TNFRSF1B, TNIP1, TRAF1, TRIM22, TRIM25, TYK2, TYMP, UBA7, UNC13D, UNC93B1, VASP, VAV1, VSIR, WAS, WIPF1, XXBAC-BPG246D15.9
